# GO0008135 translation factor activity nucleic acid binding

Organism: Homo sapiens
Source: miEAA, miRWalk GO mature

microRNAs (80):
hsa-let-7a-5p, hsa-let-7b-5p, hsa-let-7d, hsa-let-7e-5p, hsa-let-7f-5p, hsa-let-7g, hsa-let-7i, hsa-miR-1-3p, hsa-miR-106a-5p, hsa-miR-10a-5p, hsa-miR-10b-5p, hsa-miR-122-5p, hsa-miR-1226-3p, hsa-miR-1229-3p, hsa-miR-124-3p, hsa-miR-125b-5p, hsa-miR-1260b, hsa-miR-128-3p, hsa-miR-1293, hsa-miR-148b-3p, hsa-miR-149-5p, hsa-miR-151a-5p, hsa-miR-155-5p, hsa-miR-15b-5p, hsa-miR-16-5p,
hsa-miR-17-5p, hsa-miR-181b-5p, hsa-miR-183-5p, hsa-miR-185-5p, hsa-miR-186-5p, hsa-miR-18a-3p, hsa-miR-192-5p, hsa-miR-193b-3p, hsa-miR-196a-5p, hsa-miR-197-3p, hsa-miR-20a-5p, hsa-miR-21-5p, hsa-miR-215-5p, hsa-miR-221-3p, hsa-miR-222-3p, hsa-miR-23b-3p, hsa-miR-24-3p, hsa-miR-25-3p, hsa-miR-26b-5p, hsa-miR-27a-3p, hsa-miR-30a-5p, hsa-miR-30c-5p, hsa-miR-320a-3p, hsa-miR-324-3p, hsa-miR-328-3p,
hsa-miR-331-3p, hsa-miR-339-5p, hsa-miR-33a-5p, hsa-miR-342-3p, hsa-miR-345-5p, hsa-miR-34a-5p, hsa-miR-361-5p, hsa-miR-363-3p, hsa-miR-375-3p, hsa-miR-378a-3p, hsa-miR-378a-5p, hsa-miR-421, hsa-miR-423-3p, hsa-miR-424-5p, hsa-miR-425-3p, hsa-miR-455-3p, hsa-miR-484, hsa-miR-615-3p, hsa-miR-7-5p, hsa-miR-744-5p, hsa-miR-769-3p, hsa-miR-877-3p, hsa-miR-9-5p, hsa-miR-92a-3p, hsa-miR-93-3p,
hsa-miR-93-5p, hsa-miR-935, hsa-miR-941, hsa-miR-96-5p, hsa-miR-98-5p
